# pontocerebellar hypoplasia type 9

Organism: Danio rerio
Source: Alliance of Genome Resources disease annotations
Evidence codes: IEA electronic annotation

A pontocerebellar hypoplasia that is characterized by progressive microcephaly, spasticity, seizure and brain atrophy, has material basis in autosomal recessive inheritance of mutation in the AMPD2 gene.

Associated genes (2):
- ampd2a (adenosine monophosphate deaminase 2a): implicated via orthology, IEA based on AMPD2 (Hsa)
- ampd2b (adenosine monophosphate deaminase 2b): implicated via orthology, IEA based on AMPD2 (Hsa)

Identifier: DOID:0060278
Synonyms: PCH9
Parent terms: is a pontocerebellar hypoplasia
